CCL7
Homo sapiens, Harmonizome dataset Pathway Commons Protein-Protein Interactions

chemokine (C-C motif) ligand 7. This gene encodes monocyte chemotactic protein 3, a secreted chemokine which attracts macrophages during inflammation and metastasis. It is a member of the C-C subfamily of chemokines which are characterized by having two adjacent cysteine residues. The protein is an in vivo substrate of matrix metalloproteinase 2, an enzyme which degrades components of the extracellular matrix. This gene is part of a cluster of C-C chemokine family members on chromosome 17q. [provided by RefSeq, Jul 2008] (NCBI Entrez Gene Database, 6354)

Link: http://www.ncbi.nlm.nih.gov/gene/6354
Set type: interacting protein
Association: protein-protein associations from low-throughput or high-throughput protein-protein interaction data
Measurement: association by data aggregation

Genes (15):
- MMP1 (matrix metallopeptidase 1)
- CCR2 (C-C motif chemokine receptor 2)
- FEZ1 (fasciculation and elongation protein zeta 1)
- MMP14 (matrix metallopeptidase 14)
- MMP2 (matrix metallopeptidase 2)
- TLE5 (TLE family member 5, transcriptional modulator)
- GRK6 (G protein-coupled receptor kinase 6)
- MMP13 (matrix metallopeptidase 13)
- CCR3 (C-C motif chemokine receptor 3)
- CCR5 (C-C motif chemokine receptor 5)
- CXCR3 (C-X-C motif chemokine receptor 3)
- MMP3 (matrix metallopeptidase 3)
- CCR10 (C-C motif chemokine receptor 10)
- CCR1 (C-C motif chemokine receptor 1)
- ELAVL1 (ELAV like RNA binding protein 1)
